Organism: Drosophila melanogaster
Source: Alliance of Genome Resources disease annotations
Evidence codes: IEA electronic annotation

Associated genes (1):
- CG14185 (uncharacterized protein): implicated via orthology, IEA based on LRRC56 (Hsa), Lrrc56 (Mmu)

Disease: primary ciliary dyskinesia 39
A primary ciliary dyskinesia characterized by ciliary kinetic defects in some patients, chronic sinopulmonary infections beginning soon after birth and laterality defects in about half of patients that has material basis in homozygous or compound heterozygous mutation in the LRRC56 gene on chromosome 11p15.5.
Identifier: DOID:0111854
Synonyms: CILD39; LRRC56-related condition; primary ciliary dyskinesia 39 with or without situs inversus
Parent terms: is a autosomal recessive disease; is a primary ciliary dyskinesia
